Organism: Homo sapiens
Source: Probes & Drugs

Targets (4):
- HRH1 (histamine receptor H1): biochemical pActivity 8.0
- SLC6A2 (solute carrier family 6 member 2): biochemical pActivity 7.44
- SLC6A3 (solute carrier family 6 member 3): biochemical pActivity 6.0
- SLC6A4 (solute carrier family 6 member 4): biochemical pActivity 5.47

Compound: PD091855
